GO term: cell adhesion involved in multi-species biofilm formation
Species: Candida tropicalis MYA-3404
Database: Gene Ontology annotations
Description: The attachment of a cell to a solid substrate, via cell adhesion molecules, contributing to the formation of a biofilm composed of microorganisms of different species.
Identifier: GO:0043710
Parent terms: is a cell adhesion involved in biofilm formation; part of multi-species biofilm formation
Aspect: biological process
Evidence codes: IEA electronic annotation

Genes annotated directly: acts upstream of or within, IEA (7):
- ALS6 (Als6p)
- CTRG_02229 (uncharacterized protein)
- CUP5 (H(+)-transporting V0 sector ATPase subunit c)
- MNT1 (alpha-1,2-mannosyltransferase KTR1)
- MNT2 (alpha-1,2-mannosyltransferase KRE2)
- VMA11 (H(+)-transporting V0 sector ATPase subunit c')
- VMA4 (H(+)-transporting V1 sector ATPase subunit E)
